O18415
Drosophila melanogaster, GTRD 18.06

Method: at least one ChIP-seq meta-cluster of the factor in the promoter, -1000 to +100 bp from the transcription start site

Bound genes (2164):
14-3-3zeta, a, Aasdh, ab, Abl, Abp1, Ac13E, Ac76E, Acbp1, Ace, Acox3, Acp76A, acs, Acsl, Actbeta, Adar, Adgf-A, Adgf-A2, Adh, Adhr, Ae2, AGBE, AGO1, AIMP1, Ak3,
Akap200, Akt, Ald1, Alg3, Alh, Alp12, alph, alpha-Est1, alpha-Est9, alt, AMPdeam, Amun, Ank2, Anp, AnxB9, aop, aos, ap, Apc, aph-1, Apl, Apoltp, app, Aps, apt,
Arc1, Arf6, ArfGAP3, Argk1, arm, Art4, asRNA:bsAS, asRNA:CR17025, asRNA:CR42254, asRNA:CR43243, asRNA:CR43466, asRNA:CR43468, asRNA:CR43481, asRNA:CR43629, asRNA:CR43833, asRNA:CR43889, asRNA:CR43891, asRNA:CR43898, asRNA:CR43957, asRNA:CR43971, asRNA:CR44019, asRNA:CR44095, asRNA:CR44114, asRNA:CR44169, asRNA:CR44321,
asRNA:CR44375, asRNA:CR44390, asRNA:CR44512, asRNA:CR44866, asRNA:CR44962, asRNA:CR44989, asRNA:CR44992, asRNA:CR44996, asRNA:CR45108, asRNA:CR45132, asRNA:CR45134, asRNA:CR45135, asRNA:CR45142, asRNA:CR45175, asRNA:CR45281, asRNA:CR45396, asRNA:CR45481, asRNA:CR45518, asRNA:CR45623, asRNA:CR45712, asRNA:CR45865, asRNA:CR45874, asRNA:CR45889, asRNA:CR45908, asRNA:CR46055,
asRNA:CR46067, asRNA:CR46194, ast, Asx, Atat, Atet, Atg5, Atg8a, atos, ATP8A, Atpalpha, ATPsynbeta, ATPsynC, ATPsynD, ATPsyndelta, aus, awd, Axn, Axs, Axud1, B4, bab2, babos, Bacc, Balat,
Baldspot, bark, bbg, Bcat, bchs, BCL7-like, Bcs1, bdwf, beat-IIIc, ben, betaTub56D, bib, BicD, Bicra, bif, Bin1, bin3, bip1, Blimp-1, Blos4, blot, blow, bmm, BNIP3, bnl,
boi, bon, BORCS6, br, brat, brk, brwl, bs, Bsg, bsk, BTBD9, btd, Btk, bun, bves, Bx, C15, C1GalTA, cact, Cad86C, Cad87A, CadN, CalpA, caly, CAP,
Cap-G, capu, CASK, caup, CBP, Cbs, Cdc14, Cdc7, cdi, Cdk1, Cdk4, ced-6, CenG1A, Cerk, Cftr, CG10098, CG10283, CG10301, CG10337, CG10348, CG10365, CG10431, CG10433, CG10479, CG10527,
CG10543, CG10581, CG10631, CG10660, CG10663, CG10731, CG10737, CG10738, CG1074, CG10803, CG1090, CG1092, CG10948, CG10949, CG10962, CG11030, CG11034, CG11044, CG11050, CG11145, CG11279, CG11357, CG11362, CG1142, CG1146,
CG11608, CG11629, CG11658, CG11686, CG11714, CG11726, CG11779, CG11790, CG11791, CG11811, CG11815, CG11825, CG11883, CG11899, CG11997, CG12054, CG12075, CG12078, CG12290, CG12355, CG12391, CG12535, CG12643, CG12768, CG12895,
CG12896, CG12986, CG13001, CG13004, CG13085, CG13086, CG13117, CG13204, CG13252, CG13312, CG13326, CG13380, CG13398, CG13445, CG13484, CG13501, CG13506, CG13560, CG13631, CG13698, CG13707, CG1371, CG13784, CG13893, CG13896,
CG13907, CG13917, CG13920, CG14072, CG14253, CG14269, CG14322, CG14414, CG14434, CG14435, CG14440, CG14441, CG14478, CG14502, CG14562, CG14629, CG14642, CG14662, CG14710, CG14757, CG14762, CG14764, CG14903, CG14933, CG14947,
CG14965, CG14968, CG14995, CG15083, CG15283, CG15365, CG15375, CG15387, CG1544, CG15461, CG15465, CG15535, CG15543, CG15717, CG1572, CG1578, CG15784, CG15822, CG15861, CG15923, CG1598, CG1648, CG16717, CG16758, CG16903,
CG16956, CG16972, CG16985, CG16986, CG17002, CG17019, CG17104, CG17124, CG17141, CG17249, CG17350, CG17544, CG17625, CG1764, CG17646, CG17681, CG17834, CG1812, CG18135, CG18467, CG18507, CG18508, CG18518, CG18547, CG18622,
CG18766, CG1888, CG1910, CG1927, CG1943, CG2003, CG2006, CG2201, CG2217, CG2246, CG2321, CG2691, CG2747, CG2765, CG2811, CG2865, CG2906, CG2909, CG2921, CG2924, CG2930, CG2991, CG30015, CG30089, CG30105,
CG30289, CG3036, CG30389, CG30460, CG3061, CG31021, CG31038, CG3104, CG31041, CG31141, CG31145, CG31211, CG31223, CG31279, CG31287, CG31337, CG31522, CG31523, CG31626, CG31637, CG3168, CG31705, CG31710, CG31800, CG31815,
CG31869, CG31917, CG31928, CG31937, CG32024, CG32061, CG32066, CG32100, CG32110, CG32115, CG32182, CG32243, CG3226, CG32264, CG32295, CG32354, CG32365, CG32369, CG32407, CG32425, CG32452, CG32486, CG32512, CG32576, CG32638,
CG32647, CG32767, CG32812, CG32982, CG33062, CG33090, CG33116, CG33144, CG33155, CG33169, CG33170, CG33298, CG33303, CG33453, CG33463, CG33474, CG3349, CG33493, CG33509, CG33523, CG33543, CG33635, CG33640, CG33648, CG33725,
CG33795, CG33798, CG3397, CG34001, CG34015, CG34033, CG34051, CG34136, CG34244, CG34250, CG34253, CG34269, CG34299, CG34347, CG34355, CG34417, CG3556, CG3638, CG3655, CG3726, CG3764, CG3770, CG3808, CG3868, CG3909,
CG3961, CG4004, CG4080, CG4098, CG4174, CG4199, CG42238, CG42240, CG42306, CG42324, CG42327, CG42331, CG42342, CG42353, CG42486, CG42507, CG42535, CG42536, CG42561, CG42613, CG42637, CG42663, CG42671, CG42673, CG42674,
CG42680, CG4269, CG42709, CG42740, CG4278, CG42784, CG42788, CG42837, CG4297, CG43066, CG43102, CG43107, CG43116, CG43147, CG43149, CG43169, CG43175, CG43210, CG43246, CG43389, CG43401, CG43407, CG43658, CG43675, CG43732,
CG43736, CG43739, CG43759, CG43844, CG43850, CG43867, CG43954, CG44008, CG44085, CG44094, CG44325, CG4496, CG4497, CG4502, CG45092, CG45218, CG45263, CG45544, CG46304, CG46306, CG46309, CG46310, CG46311, CG46314, CG46319,
CG46321, CG46339, CG4733, CG4822, CG4829, CG5004, CG5043, CG5087, CG5112, CG5149, CG5151, CG5180, CG5191, CG5250, CG5254, CG5273, CG5290, CG5346, CG5399, CG5445, CG5455, CG5466, CG5500, CG5577, CG5715,
CG5758, CG5776, CG5828, CG5888, CG5953, CG6006, CG6040, CG6044, CG6051, CG6073, CG6094, CG6126, CG6163, CG6287, CG6293, CG6310, CG6329, CG6333, CG6357, CG6380, CG6428, CG6465, CG6583, CG6656, CG6675,
CG6693, CG6785, CG6847, CG6878, CG6891, CG6959, CG6966, CG6983, CG7011, CG7029, CG7065, CG7130, CG7137, CG7168, CG7215, CG7220, CG7227, CG7255, CG7320, CG7394, CG7460, CG7530, CG7650, CG7655, CG7656,
CG7694, CG7781, CG7906, CG7963, CG7968, CG7991, CG8003, CG8031, CG8034, CG8112, CG8155, CG8173, CG8180, CG8249, CG8281, CG8306, CG8414, CG8441, CG8468, CG8531, CG8613, CG8617, CG8635, CG8679, CG8814,
CG9003, CG9166, CG9168, CG9171, CG9173, CG9175, CG9205, CG9300, CG9304, CG9328, CG9331, CG9406, CG9411, CG9674, CG9737, CG9743, CG9815, CG9919, CG9920, CG9921, CG9932, chas, Chd64, CheB42c, cher,
CHES-1-like, chic, chinmo, chk, CHKov1, chn, chrb, ci, cib, cic, cindr, Cip4, Cipc, Cka, CkIIbeta, Clbn, Clic, CLIP-190, clu, Cmtr1, cnc, cnn, cno, Col4a1, comm,
comm2, Con, cora, Corin, corn, coro, Cortactin, corto, COX7AL2, COX7C, cpa, Cph, cpo, Cpr, Cpr62Bb, Cpsf160, cpx, CR10102, CR15280, CR33221, CR33283, CR33317, CR33318, CR40801, CR42842,
CR43687, CR43688, CR45716, CR46150, CR46152, crb, crc, CrebA, croc, crol, crp, crq, Crtc, Csk, ct, CtBP, Ctl2, ctrip, cu, Cul5, cv-2, cv-c, cwo, CycE, Cyp1,
Cyp310a1, Cyp4e2, Cyp6a17, Cyp6a20, Cyp6a9, Cypl, Cyt-c-d, Cyt-c-p, D, D2hgdh, da, Daao1, Dab, dac, dachs, Dad, dally, dap, dati, daw, dbr, DCAF12, dco, Ddr, Debcl,
Delta, Desat1, Df31, Dfd, Dg, Dgk, Dhit, Diap1, Dic1, Dif, DIP-epsilon, disco, disco-r, dj-1beta, dl, Dlc90F, dlg1, dlp, dmGlut, dmpd, Dmtn, DnaJ-1, dnc, dnr1, dnt,
Doa, Dok, dos, Dp1, DPCoAC, Dph4, Dpit47, dpr19, Dr, Drak, Drat, drk, drl, drn, drongo, drpr, dsb, Dscam1, Dsp1, dsx, dsx-c73A, Dyrk2, Dyro, Dys, E(spl)m3-HLH,
E(spl)mdelta-HLH, E23, E2f1, E5, Eaf, Eaf6, east, Eb1, ec, eco, EcR, ed, Edg84A, edl, Efa6, eff, eg, Egfr, egh, egl, egr, eIF3d1, eIF3g1, eIF4A, eIF4H1,
Eip63E, Eip74EF, Eip75B, Eip78C, Eip93F, elB, Elp1, Elp6, emc, EMC5, ems, en, ena, EndoGI, ENGase, Eno, Enoph, Epac, Epp, ergic53, Esyt2, Ets21C, Evi5, Exn, ey,
Fam92, Fas2, Fas3, FASN1, Fatp1, Fatp3, fax, FBgn0003328, FBgn0003888, FBgn0004364, FBgn0015393, FBgn0025683, FBgn0028519, FBgn0029082, FBgn0033075, FBgn0036998, FBgn0037636, FBgn0038341, FBgn0050456, FBgn0050497, FBgn0051713, FBgn0086047, FBgn0086080, FBgn0259700, FBgn0259979,
FBgn0261014, FBgn0263039, FBgn0264751, FBgn0265180, FBgn0265191, FBgn0265434, FBgn0266441, FBgn0266452, FBgn0266526, FBgn0285962, fbp, fd102C, fend, FER, Fer1HCH, Fer2LCH, Fhos, Fili, Fim, Fkbp14, Fmo-2, fng, fog, for, form3,
FoxK, foxo, fray, Frl, fru, fry, fs(1)h, ftz-f1, Fuca, FucTA, FucTB, Fur1, fz, fz2, GABA-B-R3, Gadd45, Gagr, Gale, galectin, Galphai, Galphao, Gbp1, Gbp2, Gbs-70E, gce,
Gclm, gcm2, Gdap2, Gdh, Gdi, GEFmeso, gem, GILT1, GILT2, Gint3, gish, GlcT, glec, Gli, Glut4EF, Glyat, Glyp, Glys, Gmap, Gnpat, Got1, Got2, Gpo1, gpp, Gr5a,
Gr93d, Gr94a, GramD1B, Grip, grn, gro, grp, Gs1, GstD1, GstD3, GstD4, GstE12, GstE3, GstE7, GstE8, GstS1, GstT2, GstZ1, gudu, Gug, Gyc32E, Gyc76C, Gycbeta100B, Hacl, Had2,
hay, HDAC1, HDAC4, hdly, HEATR2, heca, Hel89B, Hem, hemo, heph, Hex-A, Hexo2, HGTX, hid, HIP, Hipk, HisT, Hmgcr, HmgD, HmgZ, Hnf4, hng3, homer, how, HP5,
Hph, hppy, Hr3, Hr39, Hr4, Hrb27C, hrg, hry, Hs6st, Hsc70-4, Hsl, Hsp23, Hsp26, Hsp67Ba, Hsp70Ba, Hsp83, hth, htk, htl, hts, Hydr2, Idgf2, Idgf3, if, Ilk,
Ilp6, imd, Imp, ImpL2, inaE, Indy, Inos, InR, IntS6, inv, Inx2, Inx3, IP3K1, IP3K2, Ip6k, Ir48b, Ir48c, Irc, Irk1, ITP, Itpr, jar, jdp, JIL-1, jim,
jing, JMJD7, jumu, Jupiter, jvl, Kal1, Karl, kat80, kay, Kcmf1, Kdm2, Kdm5, kdn, Keap1, kek1, kek5, ken, kibra, kirre, kis, klar, klu, kmr, kn, kon,
Kots, KP78a, KP78b, Kpc2, kuz, l(1)G0196, l(1)G0320, l(1)G0469, l(2)gd1, l(3)05822, l(3)L1231, l(3)neo38, l(3)neo43, L2HGDH, Lac, lace, lama, LamC, Lamtor5, LanA, LanB1, LanB2, larp, Lasp, lawc,
lbe, lbk, lbm, Ldh, Leash, lectin-28C, lectin-37Da, lectin-37Db, lilli, Lim1, Lip4, Liprin-alpha, Liprin-gamma, Lipt1, Lk6, lmgA, lmgB, Lmpt, lncRNA:CR13130, lncRNA:CR15061, lncRNA:CR30055, lncRNA:CR31840, lncRNA:CR33963, lncRNA:CR34044, lncRNA:CR42549,
lncRNA:CR42719, lncRNA:CR42746, lncRNA:CR42755, lncRNA:CR42874, lncRNA:CR43130, lncRNA:CR43144, lncRNA:CR43411, lncRNA:CR43417, lncRNA:CR43424, lncRNA:CR43431, lncRNA:CR43459, lncRNA:CR43493, lncRNA:CR43626, lncRNA:CR43642, lncRNA:CR43643, lncRNA:CR43644, lncRNA:CR43650, lncRNA:CR43651, lncRNA:CR43808, lncRNA:CR43837, lncRNA:CR43857, lncRNA:CR43883, lncRNA:CR43899, lncRNA:CR43904, lncRNA:CR43907,
lncRNA:CR43911, lncRNA:CR43914, lncRNA:CR43945, lncRNA:CR43951, lncRNA:CR43958, lncRNA:CR43963, lncRNA:CR43973, lncRNA:CR44032, lncRNA:CR44034, lncRNA:CR44103, lncRNA:CR44129, lncRNA:CR44133, lncRNA:CR44149, lncRNA:CR44161, lncRNA:CR44172, lncRNA:CR44197, lncRNA:CR44204, lncRNA:CR44206, lncRNA:CR44209, lncRNA:CR44276, lncRNA:CR44281, lncRNA:CR44292, lncRNA:CR44295, lncRNA:CR44299, lncRNA:CR44306,
lncRNA:CR44331, lncRNA:CR44339, lncRNA:CR44353, lncRNA:CR44361, lncRNA:CR44365, lncRNA:CR44366, lncRNA:CR44470, lncRNA:CR44478, lncRNA:CR44480, lncRNA:CR44497, lncRNA:CR44503, lncRNA:CR44522, lncRNA:CR44526, lncRNA:CR44537, lncRNA:CR44553, lncRNA:CR44556, lncRNA:CR44587, lncRNA:CR44588, lncRNA:CR44589, lncRNA:CR44616, lncRNA:CR44655, lncRNA:CR44698, lncRNA:CR44699, lncRNA:CR44713, lncRNA:CR44714,
lncRNA:CR44715, lncRNA:CR44716, lncRNA:CR44717, lncRNA:CR44720, lncRNA:CR44721, lncRNA:CR44722, lncRNA:CR44727, lncRNA:CR44733, lncRNA:CR44740, lncRNA:CR44743, lncRNA:CR44749, lncRNA:CR44760, lncRNA:CR44762, lncRNA:CR44763, lncRNA:CR44766, lncRNA:CR44773, lncRNA:CR44831, lncRNA:CR44842, lncRNA:CR44867, lncRNA:CR44868, lncRNA:CR44886, lncRNA:CR44904, lncRNA:CR44933, lncRNA:CR44938, lncRNA:CR44943,
lncRNA:CR44953, lncRNA:CR44973, lncRNA:CR44994, lncRNA:CR44999, lncRNA:CR45018, lncRNA:CR45036, lncRNA:CR45054, lncRNA:CR45117, lncRNA:CR45118, lncRNA:CR45148, lncRNA:CR45156, lncRNA:CR45169, lncRNA:CR45183, lncRNA:CR45184, lncRNA:CR45187, lncRNA:CR45196, lncRNA:CR45234, lncRNA:CR45237, lncRNA:CR45245, lncRNA:CR45251, lncRNA:CR45265, lncRNA:CR45267, lncRNA:CR45277, lncRNA:CR45303, lncRNA:CR45327,
lncRNA:CR45354, lncRNA:CR45355, lncRNA:CR45363, lncRNA:CR45364, lncRNA:CR45375, lncRNA:CR45378, lncRNA:CR45386, lncRNA:CR45400, lncRNA:CR45404, lncRNA:CR45424, lncRNA:CR45425, lncRNA:CR45531, lncRNA:CR45540, lncRNA:CR45541, lncRNA:CR45553, lncRNA:CR45564, lncRNA:CR45565, lncRNA:CR45568, lncRNA:CR45582, lncRNA:CR45588, lncRNA:CR45595, lncRNA:CR45609, lncRNA:CR45632, lncRNA:CR45637, lncRNA:CR45638,
lncRNA:CR45639, lncRNA:CR45640, lncRNA:CR45642, lncRNA:CR45643, lncRNA:CR45650, lncRNA:CR45661, lncRNA:CR45681, lncRNA:CR45693, lncRNA:CR45700, lncRNA:CR45703, lncRNA:CR45704, lncRNA:CR45717, lncRNA:CR45755, lncRNA:CR45793, lncRNA:CR45805, lncRNA:CR45808, lncRNA:CR45820, lncRNA:CR45823, lncRNA:CR45914, lncRNA:CR45936, lncRNA:CR45937, lncRNA:CR45938, lncRNA:CR45939, lncRNA:CR45962, lncRNA:CR45973,
lncRNA:CR45997, lncRNA:CR46006, lncRNA:CR46009, lncRNA:CR46035, lncRNA:CR46036, lncRNA:CR46056, lncRNA:CR46061, lncRNA:CR46075, lncRNA:CR46085, lncRNA:CR46090, lncRNA:CR46095, lncRNA:CR46110, lncRNA:CR46198, lncRNA:CR46204, lncRNA:CR46214, lncRNA:CR46249, lncRNA:CR46258, lncRNA:CR46322, lncRNA:CR46499, lncRNA:Hsromega, lncRNA:let7C, lncRNA:marge, lncRNA:roX1, Lnpk, loco,
loh, lola, lolal, LPCAT, LpR2, Lrch, LRP1, LRR, Lrr47, Lrrk, Lsd-2, LSm7, luna, LysP, lz, M6, Mad, Magi, mam, mamo, Mapmodulin, mars, Mat1, Mat89Ba, mbl,
Mbs, Mcad, Mco1, Mcr, Mctp, MCU, mdu, mdy, Mec2, MED15, MED25, Mef2, Megf8, mei-S332, mei-W68, Meics, Meltrin, Men, Men-b, MEP-1, Mes2, MESK2, MESR3, MESR6, Mettl3,
Mettl4, mfas, mfr, MFS10, MFS14, MFS3, Mgat2, mgl, mib2, Mical, mid, milt, mim, Miox, miple2, mir-14, mir-2489, mir-2493, mir-252, mir-275, mir-279, mir-281-1, mir-282, mir-305, mir-308,
mir-317, mir-34, mir-4943, mir-4949, mir-4955, mir-4962, mir-4968, mir-4978, mir-4981, mir-4985, mir-8, mir-9374, mir-9377, mir-967, mir-986, mirr, Mkp3, Mks1, mld, mlt, Mmp1, Mmp2, mmy, Mnr, Mnt,
Mob2, Mocs1, Moe, mol, Mondo, mor, MP1, Mpcp2, Mpv17, mrj, MRP, Mrp4, mRpL18, mRpL2, mRpL22, mRpL34, mRpL53, mRpS18C, mRpS26, mRpS6, Mrtf, msi, msn, Msp300, MsR1,
mt:lrRNA, mt:ND4L, mt:ori, mt:tRNA:Pro-TGG, mt:tRNA:Ser-TGA, mt:tRNA:Val-TAC, mtd, mtgo, mthl10, Mtp, mtSSB, mub, muc, mura, Mvl, Myc, myo, Myo31DF, MYPT-75D, Mzt1, N, nAChRalpha5, Nadk1a, Naglu, nanos,
NaPi-III, NAT1, Naxe, nclb, neb, nebu, Nedd4, nemy, Nepl8, nero, NetA, NetB, neur, NFAT, NHP2, NijA, NimB2, NimB3, NimC3, NimC4, NiPp1, NitFhit, NK7.1, NKAIN, nkd,
NLaz, nmo, noc, nolo, Nop17l, Nost, Npc2a, Nrg, Nrt, nrv1, Nse4, Nt5b, Ntan1, NTPase, Nuak, nub, nudC, nuf, numb, Nup205, Nup93-1, Nup98-96, Nxf3, nxf4, Oat,
Oatp74D, Obp99b, oc, ocm, Oda, Ogdh, olf186-M, olf413, ome, Or82a, osp, otk2, out, oys, p53, P5cr-2, pain, Pak, Pal1, pan, PAN2, PAN3, par-1, pasi1, path,
Pax, pbl, PCB, pcs, Pdcd4, Pde11, Pde8, Pde9, pdgy, Pdk1, pdm3, Pdp1, Pdss2, PDZ-GEF, peb, per, pes, Pez, Pgant2, Pgant4, Pgant9, Pgk, Pgm1, PGRP-LA, PGRP-LC,
PGRP-LE, PGRP-LF, PGRP-SA, PGRP-SD, ph-d, ph-p, PH4alphaEFB, Phae1, pHCl-1, PhKgamma, pico, Piezo, pigs, Pih1D1, Pino, Pits, pk, Pka-C1, pkaap, Pkn, plum, Pngl, PNPase, pnr, pnt,
pnut, PolE1, PolH, Polr1D, Polr2M, Polr3F, PolZ1, Pop4, Poxm, Ppa, Ppn, PpN58A, PPP1R15, pr, prage, PRL-1, Proc, promL, pros, Prosap, Prp16, Prp3, Prps, Prx2, Prx5,
Prx6c, ps, Psa, Psc, psq, ptc, Ptp10D, Ptp4E, Ptp61F, Ptp99A, Ptpmeg2, Ptx1, puc, pum, puml, Pur-alpha, Pura, Pus1, Pvf1, Pvf2, Pvf3, Pvr, px, pxb, PXo,
pyd, PyK, pyr, Rab5, Rab7, RabGGTa, Rac2, Raf, Rala, RalGPS, RapGAP1, ras, RasGAP1, raskol, rau, raw, Rb97D, Rbfox1, Rbp6, rdx, Reck, RecQ5, red, Reg-2, Reph,
REPTOR, REPTOR-BP, Ret, retn, Rfx, rg, Rgl, rgn, rgr, Rh5, rhea, rho, Rho1, RhoGAP15B, RhoGAP16F, RhoGAP18B, RhoGAP19D, RhoGAP92B, RhoGAP93B, RhoL, RhoU, rib, RIC-3, Rift, Rim2,
rin, Ripalpha, Rm62, RN-tre, RNaseMRP:RNA, RnpS1, ro, robo2, rols, Ror, Rph, Rpi, RpL11, RpL13A, RpL23A, RpLP0-like, Rpn9, RpS19b, RpS21, RpS23, RpS28a, RpS28b, RpS7, rst, Rtca,
Rtel1, Rtnl1, ru, Rubicon, rudhira, run, rut, S, salm, salr, Sam-S, SamDC, Samuel, Sar1, Sara, Sarm, sax, sba, sbb, sbm, Sc2, SCaMC, scat, scf, Schip1,
scrib, Scsalpha2, ScsbetaA, scyl, sd, Sdc, SdhC, sdk, sdt, se, Sema1a, Sema1b, Sema2a, Sema2b, Sema5c, Septin2, Ser, Serinc, Sesn, Sf3a1, Sf3a2, sfl, Sfxn1-3, Sfxn2, sgg,
Sgt, Sh3beta, SH3PX1, shd, shep, shf, shg, Shmt, shn, shot, Shrm, shv, sick, side-IV, Sik3, sima, simj, Sin3A, Sirup, siz, Sk2, skd, SKIP, sky, slbo,
sli, slow, slp2, slv, sm, smal, smash, SmD3, SmE, smg, smid, smp-30, Smr, Smyd4-3, sn, sncRNA:204, sncRNA:254, sncRNA:641, sncRNA:838, SNF4Agamma, Snmp1, Snoo, snoRNA:CD-24, snoRNA:hts-a, snoRNA:lola-a,
snoRNA:lola-b, snoRNA:lola-c, snoRNA:lola-d, snoRNA:Me18S-A1576, snoRNA:Me18S-A425, snoRNA:Me18S-C1096, snoRNA:Me18S-G1358b, snoRNA:Me28S-A771, snoRNA:Me28S-U3344a, snoRNA:Me5.8S-G74, snoRNA:Psi18S-525a, snoRNA:Psi18S-525b, snoRNA:Psi18S-525c, snoRNA:Psi18S-640a, snoRNA:Psi28S-1180, snoRNA:Psi28S-2648, snoRNA:Psi28S-2996, snoRNA:Psi28S-3305a, snoRNA:Psi28S-3342, snoRNA:Psi28S-3405a, Snp, snRNA:LU, snRNA:U12, snRNA:U1:95Ca, snRNA:U4:39B,
snRNP-U1-C, Snx21, Snx27, Snx3, so, Sobp, Socs36E, sog, soti, Sou, sowah, Sox102F, Sox14, SP, sp3, SPARC, spen, spg, spi, spict, spin, spir, spirit, Spn, spn-B,
Spn28B, Spn28Db, Spn28Dc, Spn42Da, Spn42De, Spn43Aa, Spn88Eb, SPoCk, spri, sprt, spz, Sqor, sqz, sr, sra, Src64B, SREBP, srp, Srp72, Srp9, Ssk, ssp2, ssp3, stai, stck,
step, stet, stg, Strica, stumps, stx, sty, Su(P), Su(Ste):CR42432, Su(Ste):CR45796, Su(Tpl), Su(z)2, subdued, Sur-8, Surf6, sut1, Svil, svp, Swip-1, Sxl, Syn2, Syp, Syx13, Syx1A, T48,
Tab2, tacc, TAF1B, TAF1C-like, tai, Tak1, tal-1A, tal-2A, tal-3A, tal-AA, tara, Taz, Tctp, Tdg, Tdrd3, Ten-a, Ten-m, Tep4, Tet, Tfb1, Tfb5, TfIIFbeta, Tg, Thor, ths,
Tim17a2, Tim17b1, Timp, Tis11, tj, tkv, Tl, Tlk, Tm1, Tmem214, Tmf, tna, Tob, toc, Toll-7, Tollo, Tom, tou, TP53INP, Tpr2, Tpst, Traf4, Tre1, Treh, Tret1-1,
Trf2, trh, Trim9, trio, trk, Trl, Trmt112, tRNA:Ala-AGC-2-8, tRNA:Ala-TGC-1-1, tRNA:Arg-ACG-1-1, tRNA:Arg-ACG-1-3, tRNA:Arg-ACG-1-4, tRNA:Arg-TCG-2-1, tRNA:Arg-TCG-2-3, tRNA:Arg-TCG-2-4, tRNA:Asn-GTT-1-4, tRNA:Asn-GTT-1-5, tRNA:Asn-GTT-1-6, tRNA:Asn-GTT-1-7, tRNA:Asn-GTT-1-8, tRNA:Asp-GTC-1-4, tRNA:Asp-GTC-1-5, tRNA:Cys-GCA-2-1, tRNA:Cys-GCA-3-1, tRNA:Gln-CTG-1-1,
tRNA:Gln-TTG-2-1, tRNA:Glu-CTC-3-4, tRNA:Glu-CTC-3-5, tRNA:Glu-CTC-3-6, tRNA:Glu-CTC-3-7, tRNA:Glu-TTC-1-4, tRNA:Gly-GCC-1-12, tRNA:Gly-GCC-1-3, tRNA:Gly-GCC-1-5, tRNA:Gly-GCC-1-6, tRNA:His-GTG-1-5, tRNA:Ile-AAT-1-1, tRNA:Ile-AAT-1-3, tRNA:Ile-AAT-1-4, tRNA:Ile-AAT-1-5, tRNA:Ile-AAT-1-6, tRNA:iMet-CAT-1-1, tRNA:iMet-CAT-1-2, tRNA:Leu-AAG-1-1, tRNA:Leu-CAA-2-1, tRNA:Leu-CAA-2-3, tRNA:Leu-TAG-1-1, tRNA:Leu-TAG-1-2, tRNA:Lys-CTT-1-1, tRNA:Lys-CTT-1-5,
tRNA:Met-CAT-1-1, tRNA:Met-CAT-1-3, tRNA:Pro-AGG-1-1, tRNA:Pro-AGG-1-2, tRNA:Pro-AGG-1-4, tRNA:Pro-CGG-2-3, tRNA:Pro-TGG-1-5, tRNA:Ser-AGA-2-3, tRNA:Ser-CGA-1-1, tRNA:Ser-CGA-1-2, tRNA:Ser-CGA-1-4, tRNA:Thr-AGT-1-2, tRNA:Thr-AGT-1-4, tRNA:Thr-AGT-1-5, tRNA:Thr-AGT-1-6, tRNA:Thr-AGT-1-7, tRNA:Thr-AGT-2-1, tRNA:Thr-TGT-2-3, tRNA:Trp-CCA-2-3, tRNA:Trp-CCA-2-4, tRNA:Val-AAC-2-1, tRNA:Val-AAC-2-2, tRNA:Val-CAC-1-1, tRNA:Val-TAC-1-1, trol,
Trp1, Trpm, tsh, Tsp26A, Tsp42Ed, Tsp42Ee, Tsp42Ef, Tsp66E, Ttc7, ttk, TTLL12, tun, tup, TwdlU, twi, twz, UbcE2H, Ubi-p63E, Ufd1, Ufl1, Ugt303A1, Ugt304A1, Ugt316A1, Uhg2, Unc-115a,
unc-119, unc-4, unc-5, Unc-76, upd2, upd3, ush, Usp10, uzip, vari, vers, vg, Vha100-2, Vha16-1, Vha55, Vha68-2, VhaPPA1-1, vib, vig, vir-1, vkg, Vlet, vn, Vps33B, Vps36,
Vps39, vri, Vrp1, vsg, Vsx1, Vsx2, vvl, wake, WASp, wb, Wbp2, wdp, Wdr62, WDR79, wech, wg, wgn, whd, wit, wkd, wnd, wrapper, wrd, wun, wun2,
Xrp1, yellow-g, yem, yin, yuri, Z600, Zasp52, zfh1, zfh2, Zip89B, Ziz, ZnT41F, zormin, Zw
